aminoacyltransferase activity
Rattus norvegicus, Gene Ontology annotations

Catalysis of the transfer of an amino-acyl group from one compound (donor) to another (acceptor).

Identifier: GO:0016755
Synonyms: transferase activity, transferring amino-acyl groups
Parent terms: is a acyltransferase activity
Child terms with annotated genes: peptidyltransferase activity (2); protein-glutamine gamma-glutamyltransferase activity (10); arginyl-tRNA--protein transferase activity (1); glutaminyl-peptide cyclotransferase activity (2); ubiquitin-like protein transferase activity (453)
Aspect: molecular function
Further genes annotated only to more specific terms: 467
Evidence codes: IDA direct assay

Genes annotated directly (1):
- Ggt1 (gamma-glutamyltransferase 1): enables, IDA PMID:2567161
